GO term: immunoglobulin receptor activity
Species: Homo sapiens
Database: Gene Ontology annotations
Description: Combining with the Fc region of an immunoglobulin protein and transmitting the signal from one side of the membrane to the other to initiate a change in cell activity.
Identifier: GO:0019763
Synonyms: FC receptor activity
Parent terms: is a transmembrane signaling receptor activity; is a immune receptor activity
Child terms with annotated genes: polymeric immunoglobulin receptor activity (1); IgM receptor activity (1); IgA receptor activity (1); IgE receptor activity (3); IgG receptor activity (7)
Aspect: molecular function
Evidence codes: NAS non-traceable author statement; TAS traceable author statement

Genes annotated directly (2):
- CD200R1 (CD200 receptor 1): enables, TAS (occurs in peritoneal macrophage) PMID:10981966
- FCGR1BP (Fc gamma receptor Ib, pseudogene): enables, NAS PMID:1430234

Further genes annotated to more specific terms (12):
FCGR2A, FCMR, FCAR, FCER2, FCGR2B, FCGR1A, FCER1G, FCGR3B, PIGR, FCGR3A, FCER1A, FCGR2C
